Organism: Homo sapiens
Source: ChEA3 tissue library, other lower GI
Content: genes co-expressed with the factor in samples of this tissue

Co-expressed genes (300):
LHFPL4, NPAP1P3, RPL12P35, YTHDF2P1, EIF4A2P3, CROCCP1, RP11-471G13.2, RP11-350D23.4, RPL5P17, CTC-518B2.8, CYCSP5, MRPS15P1, PRSS29P, PYDC1, CTD-2313J17.3, EIF1P7, SNRPGP2, RP11-346J10.3, ACTL7B, RP11-458F8.3, MEIS3P1, DHX9P1, RP5-837O21.2, MPRIPP1, CCDC54,
AC002985.3, FRG1FP, RNF113B, CCNG1P1, PDE6B, GNAQP1, AC005262.4, RP11-429P3.2, COLGALT2, MAP4K2, CLTCL1, INSYN1, CCDC149, CABLES2, FRS3, LL0XNC01-221F2.2, RPL10P14, FGF22, NOL6, NGF, HROB, RP11-14I17.1, TBC1D25, RP11-566K11.2, VPS26AP1,
KRT8P15, CTC-454I21.3, GP6, MGAT4EP, PLEKHG7, MPO, FOSL1P1, ANKRD20A8P, RP11-578F21.2, RP11-567O18.1, AC069154.4, NDST4, MTND1P9, TCP10L, HOXD9, TNR, ADCK2, ARGFXP1, RPL5P34, RP11-401L13.4, AC074367.1, RP11-613M10.8, M1AP, RP11-43P5.1, SUN3,
CEP170P1, TEAD4, OPRPN, RHBDF2, SLC61A1, CHRNB4, RPAP1, ADM5, RP11-331F4.4, IGHVII-23-1, GFAP, RCC2P6, RP11-804M7.1, RP11-603B24.2, MYT1L, RP11-190A12.7, RPL4P3, CTD-2576F9.1, RP11-496D1.2, RPL39P5, BEST2, PSG6, PPP1R1C, CTD-2319I12.10, GJD4,
OR1J1, CNPY1, REXO1L1P, RBFOX3, NANOGNB, PHF23, TRNAU1AP, FRMD1, SLC4A3, SH2D3C, GP5, NOS2P3, CASP14, P3H1, RP11-12A20.7, DUOXA2, RP4-569D19.5, NIM1K, SLC6A16, CTD-3148I10.9, RP11-624J6.2, NAPSA, BIN3, RIC8A, RPS20P10,
RABL2B, RPL12P27, TNFRSF17, ZSCAN21, DRAXIN, AP3B2, TOR2A, RP5-966M1.6, RP11-690G19.4, ZBTB42, CCNB3P1, OPA3, TXNP4, ANKRD30BP2, CLEC17A, ENG, IL4I1, ATAD3C, GGT3P, RPL21P5, ABCB5, GSTA9P, RPSAP51, TMEM201, SP140L,
WASH2P, EHMT1, CADM4, CTB-159G17.3, KLHL30, XIRP2, LIMK1, MTND4LP30, APOC1P1, ABTB1, TREML3P, AF146191.1, LRRC8A, RP11-92K2.2, CNP, MED22, DNM1P46, RP11-79D8.2, ROBO4, PIGUP1, RP11-162G10.1, MOSPD3, ZSCAN10, SNRPCP6, RP11-101E19.8,
RARRES2P4, PLEKHA3P1, GAREM2, LGALS7, MMP13, SYCE2, POU5F1, FKBPL, FP325317.1, RP11-730A19.7, MYO5BP1, TNFRSF10C, RP11-333E13.2, GMEB1, IFITM5, KCNMB4, KB-1396H2.2, PPIAP33, UBE2O, RP11-385J1.3, LRRC27, TMEM81, POLL, RP11-416N13.1, CTBP2P8,
SUMO3, ACTG1P1, NANS, RPS4XP20, RP11-613H2.2, EFCAB5, GLB1, NPM1P35, RPL6P25, RP11-366M4.1, FOXRED1, RP11-864N7.2, INTS11, FKBP1C, RPS11P6, RPS26P43, MAEL, CCDC97, AC083899.1, FTLP14, CROCCP2, DSG3, RP11-101E3.5, CPT1C, CCDC142,
EIF2S3B, TPT1P9, GGT5, TMEM130, RPL19P21, ZNF213, TRBV20-1, TTYH1, ACOXL, SSX3, AC091493.1, ACTG1P9, RP11-259P15.3, WASF2, RP11-298I3.5, SVBP, AL772307.1, PRMT7, CTAGE9, GAPDHP66, USP4, FRG1KP, MMS19, AP1M1, FTH1P19,
PLXNA3, MAP3K7CL, TNFRSF13C, FAM167B, MINDY1, ALG1L9P, NTNG2, CLEC18A, RPL34P27, REXO4, C10orf105, SNW1, C20orf144, EEF1B2P3, EXOC3L1, WDR45B, GAPDHP60, SLCO1A2, CASQ1, RP11-583F2.1, RP11-846F4.6, TYW1, RRP9, FBXW10, MAPK8IP1,
PISD, RTBDN, STKLD1, ZNF696, NUDCD3, RP11-176H8.3, MTATP6P2, PIGY, CETP, APC2, RPS4XP13, SLC25A15P2, RP11-548N1.1, BCRP7, RP11-561B11.2, HMGB1P3, ASB9, PARD6G, POMZP3, CTB-134H23.2, RP11-383F6.1, GNAI2, RPL18AP15, RP11-467I20.5, PEX16

Transcription factor: ZNF324B (zinc finger protein 324B)
